Gene set: response to lipid (GO:0033993)
Species: Danio rerio
Database: FishEnrichr library GO Biological Process 2018
Set type: genes annotated to a Gene Ontology biological process

Genes (51):
pparab tyr cdkn1bb nos1 cyp2k22 vtg7 mespba rbp4 junba cxcr4b jun ighd otud5a pck1 vtg4 jund sult2st3 vtg3 mespaa igf2r vtg6 thrab nos2b si:dkey-4c23 pparaa
pparg paqr7b nr1d4b junbb il10 cdkn1ba paqr7a june ovca2 vtg2 cyp19a1b raraa paqr8 rarga thraa zgc:153631 il12a cyp19a1a vtg5 nr1d4a rargb zgc:153759 nr1h3 nos2a pck2
vtg1
